Organism: Homo sapiens
Source: miEAA, NPInter mature

microRNAs (8):
hsa-miR-6893-3p, hsa-miR-3064-3p, hsa-miR-193b-3p, hsa-miR-670-5p, hsa-miR-216a-3p, hsa-miR-6504-3p, hsa-miR-149-3p, hsa-miR-135b-5p

microRNA set: RP11-112H10.6
